# dusp16

Organism: Homo sapiens
Source: Harmonizome dataset GeneRIF Biological Term Annotations
Set type: biological term
Association: gene-biological term associations from literature-supported statements describing functions of genes
Measurement: association by literature curation

dual specificity phosphatase 16. This gene encodes a mitogen-activated protein kinase phosphatase that is a member of the dual specificity protein phosphatase subfamily. These phosphatases inactivate their target kinases by dephosphorylating both the phosphoserine/threonine and phosphotyrosine residues. The encoded protein specifically regulates the c-Jun amino-terminal kinase (JNK) and extracellular signal-regulated kinase (ERK) pathways.[provided by RefSeq, May 2010] (NCBI Entrez Gene Database, 80824)

Genes (7):
MAPK8, DUSP16, CDKN1B, CREBL2, MAPK14, LRP6, BCL2L14
